chromosome passenger complex
Homo sapiens, Harmonizome dataset COMPARTMENTS Text-mining Protein Localization Evidence Scores

A eukaryotically conserved protein complex that localizes to kinetochores in early mitosis, the spindle mid-zone in anaphase B and to the telophase midbody. It has been proposed that the passenger complex coordinates various events based on its location to different structures during the course of mitosis. Complex members include the BIR-domain-containing protein Survivin, Aurora kinase, INCENP and Borealin. (Gene Ontology, GO_0032133)

Set type: cellular component
Association: protein-cellular component associations from automated text-mining of biomedical literature
Measurement: association by text-mining

Genes (70):
- INCENP (inner centromere protein)
- AURKB (aurora kinase B)
- CDCA8 (cell division cycle associated 8)
- BIRC5 (baculoviral IAP repeat containing 5)
- AURKC (aurora kinase C)
- KLHL13 (kelch like family member 13)
- KLHL9 (kelch like family member 9)
- KIF23 (kinesin family member 23)
- H3-7 (H3.7 histone (putative))
- H3-3B (H3.3 histone B)
- H3-3A (H3.3 histone A)
- BUB1B (BUB1 mitotic checkpoint serine/threonine kinase B)
- SGO1 (shugoshin 1)
- BUB1 (BUB1 mitotic checkpoint serine/threonine kinase)
- KIF20A (kinesin family member 20A)
- PLK1 (polo like kinase 1)
- CENPE (centromere protein E)
- CDK1 (cyclin dependent kinase 1)
- KIF2C (kinesin family member 2C)
- TPX2 (TPX2 microtubule nucleation factor)
- CENPA (centromere protein A)
- CHMP4C (charged multivesicular body protein 4C)
- KCNJ11 (potassium inwardly rectifying channel subfamily J member 11)
- STK31 (serine/threonine kinase 31)
- KLK12 (kallikrein related peptidase 12)
- SGO2 (shugoshin 2)
- CENPC (centromere protein C)
- KLHL22 (kelch like family member 22)
- GAS2L3 (growth arrest specific 2 like 3)
- PRC1 (protein regulator of cytokinesis 1)
- GTPBP4 (GTP binding protein 4)
- RAD21 (RAD21 cohesin complex component)
- CUL3 (cullin 3)
- RCC2 (regulator of chromosome condensation 2)
- IL20RA (interleukin 20 receptor subunit alpha)
- ITIH3 (inter-alpha-trypsin inhibitor heavy chain 3)
- KIF2A (kinesin family member 2A)
- XPO1 (exportin 1)
- KLHL21 (kelch like family member 21)
- RBBP7 (RB binding protein 7, chromatin remodeling factor)
- NUF2 (NUF2 component of NDC80 kinetochore complex)
- AFG2A (AAA ATPase AFG2A)
- NBL1 (NBL1, DAN family BMP antagonist)
- CDC14A (cell division cycle 14A)
- KIF4A (kinesin family member 4A)
- EVI5 (ecotropic viral integration site 5)
- KMT2E (lysine methyltransferase 2E (inactive))
- OTP (orthopedia homeobox)
- PTPA (protein phosphatase 2 phosphatase activator)
- NSL1 (NSL1 component of MIS12 kinetochore complex)
- SEH1L (SEH1 like nucleoporin)
- ZNF135 (zinc finger protein 135)
- CKAP5 (cytoskeleton associated protein 5)
- RIC8A (RIC8 guanine nucleotide exchange factor A)
- SENP3 (SUMO specific peptidase 3)
- CENPS (centromere protein S)
- SLC5A8 (solute carrier family 5 member 8)
- HJURP (Holliday junction recognition protein)
- AJUBA (ajuba LIM protein)
- CENPT (centromere protein T)
- KIF15 (kinesin family member 15)
- STIL (STIL centriolar assembly protein)
- FHOD1 (formin homology 2 domain containing 1)
- CENPB (centromere protein B)
- PLK3 (polo like kinase 3)
- DLGAP5 (DLG associated protein 5)
- KIFC1 (kinesin family member C1)
- CHFR (checkpoint with forkhead and ring finger domains)
- HMGN2 (high mobility group nucleosomal binding domain 2)
- FZR1 (fizzy and cell division cycle 20 related 1)
